Organism: Homo sapiens
Source: GTRD 20.06 (part 2 of 12)
Method: at least one ChIP-seq meta-cluster of the factor in the promoter, -1000 to +100 bp from the transcription start site

Bound genes, continued:
AL162426.1, PSMA1, TMEM59, COQ6, AC008592.4, ENSG00000252852, PROB1, HAAO, H2AC11, SPRED2, ENSG00000229016, AL138831.1, ENSG00000233109, CCDC97, MLST8, WDR24, AC114284.1, RPL13P5, GLB1L, RPL7AP22, GPR137B, DUX4L19, ENSG00000274547, GPHRA, AC084125.1,
ENSG00000228703, PHF12, MPO, AL021408.1, YME1L1, LOC112268270, ARPC1AP1, SNORD115-14, LOC107986277, MIR4672, MIR889, CDCA8, FAR1, AC004830.2, AC008993.3, AC007405.2, ENSG00000179141, PENK, ANKDD1B, FLT3LG, ANO1, COX18, AC112495.1, RN7SL698P, POLG,
VDAC2, AL359397.2, NAGK, SSX7, ADCYAP1R1, LOC105377543, CCDC158, CTRB1, MAN1B1-DT, IL31RA, DLL3, APOLTP, NIM1K, DNAH1, RNU6-1160P, CPPED1, TTC39A, ENSG00000258469, ZBTB40, LOC124900453, RPL5P20, PAK5, LCN12, ENSG00000266771, AC008622.2,
CCM2L, AC008738.1, SIRLNT, ALG13, ENSG00000255522, AC005972.3, CDC20, LOC124900294, UBE2H, SRI, ENSG00000206120, AC125613.1, AC020661.4, ENSG00000254367, SCRIB, SNPH, ENSG00000256171, ENSG00000250398, CABLES2, AC005944.1, LINC00184, ENSG00000267552, ENSG00000269711, KCNK4, MIR6089,
UTP14C, NDUFA10, TXLNA, RAD21L1, ENSG00000173867, TMEM244, F5, LINC01823, RNA5SP248, TTLL8, AL359232.1, ENSG00000282728, ATP6V0A2, CLN5, ENSG00000277971, ENSG00000272139, DRC3, CPA4, ADGRF5, SEMA3F, AP001267.4, MSGN1, ENSG00000227241, ENSG00000267314, MIR4739,
RN7SL181P, RUNDC3A, NIFKP4, ABCC4, POFUT1, CAMKV, ATXN7L3B, LOC101928093, ARPC3, AC006213.2, LOC105371083, ENSG00000271810, LINC01876, RCN2, EPX, TMEM26, OXLD1, LINC02366, ZNF688, AL133245.1, ENSG00000204365, TMEM170A, ZNF212, ENSG00000213076, AC092687.1,
FIRRM, EMBP1, ENSG00000278237, SUGT1P4-STRA6LP-CCDC180, MIR3677, MT-TR, ENSG00000236085, R3HDM2, PDZD7, AC015522.1, RNU6-79P, LINC01978, ZSWIM1, ENSG00000255400, CLCA3P, LINC00605, LOC124900481, SYAP1, RASSF8, ANKRD27, DIP2C, ENSG00000253079, ENSG00000251450, DIO3OS, ZNF780B,
LOC105373496, ARPC1B, PAGR1, EME1, APLN, MKRN2OS, MIR6747, MTPAP, ENSG00000266575, ENSG00000226284, PAX8, ENSG00000234569, YWHAE, TENT2, SNORD95, ENSG00000254842, LRRC46, LRRC4, ENSG00000253299, ENHO, DUSP8, PODXL2, ENSG00000274760, LOC124905134, GPATCH11,
MACF1, MARCHF7, CLCN7, ENSG00000228111, ALPK2, EIF3L, RPL17-C18orf32, RPSA, ENSG00000224361, MIR8078, ENSG00000280117, FBN2, LINC02032, MIF, RCN1, ENSG00000279813, TMEM242, BTN3A2, NINJ2-AS1, RNVU1-21, ENSG00000276418, ENSG00000261831, LOC101929538, ZEB1-AS1, ENSG00000276089,
ENSG00000235121, FGF12, PILRA, DYNLT3, ENSG00000279557, ENSG00000243974, LOC100128093, RO60, FAM120A, HIC1, ENSG00000279193, ENSG00000213630, PSMD5, ENSG00000258648, ENSG00000278953, ENSG00000205716, ENSG00000242537, GPR3, RAB35-AS1, SLX9, FAUP4, ENSG00000248949, ORMDL1, BCKDHA, GAR1,
ENSG00000249081, ENSG00000228407, AL110504.1, ENSG00000242756, CYP2J2, ENSG00000279161, AC116025.2, FAM241B, SCFD2, U95743.1, ERVFC1, ENSG00000226644, MIR6722, ENSG00000230994, ENSG00000131885, NDUFAB1, AGPAT5P1, ENSG00000233304, NDUFA7, AC010745.4, TDRD3, MME, ATP7A, ENSG00000239941, DENR,
PADI2, SNORD63B, ENSG00000277072, ZC3H15, CLDN8, ENSG00000269119, SMIM15, VIRMA-DT, ENSG00000234685, PJA2, SUPT3H, LOC112268176, ZNF620, ENSG00000257818, HILPDA-AS1, SLC10A4, ARPC4-TTLL3, AGBL4, ZNF512B, CAMK4, ADSL, AC112236.2, TUBB4B, AC131157.1, PNRC1-DT,
PSMA3, MIR5588, AL360268.2, ANO2, TRAJ54, UBC, AL583722.2, ZNF746, PNN-AS1, AC009088.3, APOH, RRAGC, STK10, BTNL12P, FMO5, SORL1-AS1, KCNMB3, ENSG00000229751, HK2, LINC02621, RPL7AP47, AL158147.1, FAM174A, TNFRSF10D, NNT,
VCF1, HHEX, EIF5AP2, LINC01485, EIF2AK4, OR7E106P, DUSP3, SNORA40, LOC645967, POC1B-GALNT4, PELP1, PKD1-AS1, ENSG00000248101, ENSG00000269304, KIAA2013P1, PLAAT1, AL022341.2, TASP1, FMNL1, TIRAP, CABIN1, RNF122, LINC02614, ENSG00000225510, ENSG00000213926,
FHL1P1, KTN1-AS1, MIR203B, LOC102724178, C1orf216, AC073508.3, DMRT2, PAM16, SLC38A8, CCR7, KRABD2, LRRC71, LMNTD1, AC006946.2, SMBD1P, PORCN-DT, LINC00303, FBRS, E2F7, LOC100128770, ENSG00000258538, ATF7, ILF2, DUS3L, RPL13AP17,
ENSG00000259531, NUP88, LOC124906002, SENP8, CIAO2A, FAM220A, ATP9B, SMIM31, CPSF7, ZNF12, ENSG00000247199, ENSG00000225387, ILF3, NORAD, STAG3L1, LINC01537, LOC101926907, GATAD1, LINC03095, MGAT4D, ENSG00000227775, GLG1, VAMP7, F11, NLRP12,
SLC15A1, ENSG00000259595, PHOX2A, TAF1A-AS1, ENSG00000254244, FCER1G, ENSG00000254064, ZNF343, ZBTB6, SERINC5, UPK3BP1, LRRTM3, ENSG00000226677, MFSD1, ENSG00000218428, TCL1A, ENSG00000227014, GPX3, KCNT2, RPL21, USHBP1, ENSG00000280852, SPACDR, LOC124901165, ENSG00000234967,
ENSG00000145075, PCP2, NOC4L, PGA3, GATD1-DT, ENSG00000235238, ENSG00000267395, LINC02093, SLC35D4, AC004771.3, SRSF3, ENSG00000259953, RTEL1P1, RAP1B, MIR6825, ENSG00000269037, AC020910.5, DESI2, UBOX5, ENSG00000250768, ENSG00000279095, RNU6-1183P, ENGASE, ENSG00000233524, ENSG00000240006,
ENSG00000251436, ENSG00000248334, ENSG00000236504, ECE1, DCST1-AS1, LARS1, SNX10-AS1, USP9X, BMS1P4, ZNF215, AC004466.2, ZC3HC1, TMEM70, NRSN2, ENSG00000215840, PCOLCE, ERVMER34-1, AC080188.1, TYSND1, CACNG7, LINC01310, CEP19, AL445309.1, RNA5SP55, EEF1B2,
NUTF2P4, AC063976.1, MYOZ3, ZNF862, PRKG2, GIHCG, ENSG00000235052, VEZT, GUSBP5, PIK3R6, ZNF793-AS1, SUMO2P15, ENSG00000257622, DENND6A, ENSG00000267750, GSTM5, PAK4, TTN, ENSG00000213433, AC005005.4, TMEM252, TBX20, ENSG00000267748, ENSG00000267472, SUMO3,
HDAC9, SLC37A1, MAP3K12, HYCC1, COX7B, OR11G1P, TRBV7-1, LOC124900457, ENSG00000279049, ELL2, NDUFB2-AS1, RSAD1, ZNF768, CAMLG, MIR8074, AL161937.1, ENSG00000265401, Z94721.1, POLR3F, LINC01750, RPF1, AC011747.2, ATF7IP, SOD1, BNIP3P19,
EDNRB, MTRFR, ENSG00000228404, TEX29, AC048387.1, CYCSP52, MRPL14, WHAMM, ENSG00000239614, ENSG00000216378, ENSG00000224540, RNU6-178P, NENFP1, AC009102.2, ENSG00000176043, ENSG00000227959, FAM216A, EIF5A, DHX9, DNAAF3, MYMK, AL139383.1, RPS2P4, TXNRD1, ENSG00000250790,
DALRD3, SLC25A36, CRYBG3, 5S_rRNA, ENSG00000279069, CCDC13, NCBP2L, LOC124903931, ENSG00000225422, ENSG00000257865, AL121901.1, SART1, ERFE, STX19, A1BG-AS1, CTDSP2, TUBD1, XKR5, SMIM10L2B, C12orf43, ENSG00000226330, CYTH4, LOC102723670, TSPOAP1, AL691459.1,
AC023790.2, LTBP2, IQSEC3, RNA5SP245, LOC124900540, SF3A2, LOC102723701, RGS6, SMTN, ENSG00000232857, CEBPA-DT, BOLA3, AC099786.3, ENSG00000197943, INTS1, DHRS13, ENSG00000266155, NIPSNAP3B, ENSG00000223951, MARK1, GTSE1-DT, DIAPH2, RASSF9, CYP2D6, ENSG00000258790,
AC025162.1, MED4, ENSG00000234624, AP000721.2, IL12RB2, ATP11B, SV2C, NID1, ENSG00000231167, AC114546.2, PRMT3, METTL14-DT, RHPN2, CAPN2, ZDHHC17, MGAT4B, AC009495.3, LOC105369306, NIPA2, OR10G7, PLPP1, KIF6, ENSG00000271855, GNG7, RNU6-781P,
AC008738.7, UCHL1, PDXK, PAFAH2, AC098828.2, LINC02611, AKR1C1, CDO1, PIN1, ENSG00000275589, AL122035.1, ENSG00000261863, EPHA5-AS1, ABCC11, AC034226.1, ENSG00000258285, ENSG00000256540, RBPJL, TRPS1, DNTT, H2AC4, LOC100420990, CNPY1, AP006437.1, HBS1L,
RN7SL387P, ENSG00000251521, DIRAS1, KCTD19, ZNF865, TMEM246-AS1, SLC40A1, LOC105371757, NKX1-2, POLR2J2-UPK3BL1, CEMIP2, GBA2, MT-RNR1, RNU6-506P, TRBV5-6, BTBD10, LSM2P1, OTOP2, ENSG00000275733, ENSG00000266955, PLAT, ENSG00000214807, LGI3, NEURL1B, MPC1,
HAPLN3, TRIM2, AC005726.1, AL138995.1, YAE1-DT, DDX51, AP003400.1, SLC38A10, TPM1, RNU6-1236P, AC112693.1, NOG, SMARCAL1, CEACAM20, AL512444.1, ENSG00000259788, ENSG00000227540, VTRNA2-1, FAM25BP, ANGPTL1, SPCS3, ENSG00000271680, MBOAT4, CDC42EP2, ENSG00000230813,
GALNT9, MIR378G, LINC01133, NOX5, CRYBG2, ENSG00000244239, UQCRQ, OTULIN, GNPDA2, GPRASP2, COA8, LOC100507384, RN7SL386P, PDLIM7, ENPEP, AL034428.1, LOC105370654, AC137936.1, AC012055.2, AL732292.2, AC140118.1, HIP1, SRGAP2C, ENSG00000214077, MBD1,
STARD13, LOC105374235, DENND2D, LOC124903670, RGS10, TSLP, ENSG00000248884, CTAGE13P, GDAP1, ALS2, RPUSD4, TMEM273, ENSG00000279036, ATP6V1G2-DDX39B, SRSF1, MBD5, KRT8P46, AC010325.2, JUN, ENSG00000231271, FGFBP3, ENSG00000213438, ENSG00000234297, ADAR, BX640515.1,
TAFA5, ENSG00000249849, MYO5A, RNU6-430P, LINC00310, AC022960.2, RAP1GDS1, AC012513.1, ENSG00000253639, EPCAM, NFRKB, CNGA1, NAT14, RN7SL346P, STK39, AC145423.3, PIBF1, RNU6ATAC36P, XIAP, NUDT16, CMPK2, ENSG00000183308, CYP46A1, NXPE3, ENSG00000185960,
ENSG00000260404, BMS1P1, PEX19, TK2, CCDC28B, PRR9, ENSG00000280062, ENSG00000250256, PIGX, ZNF695, MNMIP1, AC022001.3, NAXD-AS1, ENSG00000278404, GBX2-AS1, ENSG00000254673, PRAME-AS, EHHADH-AS1, PKDREJ, DDX11L10, AC004882.2, GPR119, ENSG00000267767, MYOD1, GIPC2,
SRM, AC092958.2, AP001469.3, WDR5, FRS3, OSBPL8, C21orf58, PKP4, PPP1R16B, ENSG00000258535, PRR14, NUP107, LINC00304, ZNF791, ENSG00000283269, LNP1, AL591848.3, TGFB2, F10, ABI1, CNOT3, FUOM, DIP2A, SRP9, ENSG00000244604,
B4GALT3, CALML6, BMPR2, ENSG00000264058, NCK1, RAB19, DYNC1LI2-DT, RNASEH2A, LPGAT1, AC103740.2, HNRNPA3P10, ENSG00000226396, ENSG00000272896, PPP3CA, ARHGAP6, AVIL, MIR2114, ENSG00000213174, MAGEA10, GNAZ, ENSG00000185607, ENSG00000260081, AP000821.1, ENSG00000250753, NLRC5,
MYADML, TMA7, TGFBRAP1, SLC67A2, CAPN15, LRRTM2, BNIP3P16, PTGR3, RECK, ENSG00000224677, TMA7B, RPL41P2, NAA15, ROMO1, ENSG00000242358, RXRG, ENSG00000227616, ENSG00000198555, WDR46, PELI3, SAMMSON, ENSG00000237553, DIMT1, SNRNP48, LOC105373223,
IGLV4-60, ENSG00000250458, PDE8A, THAP12P3, LOC100420096, COX14, HDAC6, SMARCA1, ENSG00000231565, ENSG00000215586, ACKR2, AZGP1, ENSG00000260382, ENSG00000265574, ENSG00000244331, ENSG00000280238, ENSG00000279204, RN7SKP140, DSEL, IER5L, AC051619.7, NEDD8-MDP1, PLA2G4C, TBKBP1, RIPK2,
DGCR2, SNORA78, GCOM1, ENSG00000260571, EPAS1, NOVA1, IL21R-AS1, AC002401.3, OGFOD2, TEX19, KRT7-AS, TCP1P3, AC015961.2, SLC16A6, YY1, RSPO1, LOC392145, LINC02572, NBPF17P, LHFPL4, LNX2, ENSG00000250031, ENSG00000230882, MIR548AP, PLCD4,
LRFN2, SLC6A12-AS1, ENSG00000247735, ENSG00000248676, SNORD33, ADRA1A, ST13P12, PRRC1, ENSG00000278993, AL157813.1, FLAD1, XBP1, AL354956.1, LYZ, ENSG00000274064, COL26A1, LINC01101, ALDH3A1, LOC401913, ENSG00000259923, LINC02633, ZBED3-AS1, RCC2-AS1, ENSG00000270313, RN7SKP187,
ENSG00000224092, MIR5100, TUBB8, LINC01126, LINC02539, GABRA3, ENSG00000270149, OIP5, ADGRV1, RPS27AP3, AC008115.1, RNA5SP249, GK3, GGT7, MEX3D, ABO, ZNF500, UBE2S, AC005736.2, ENSG00000230757, ZDHHC2, ENSG00000253702, MTERF4, ASF1A, ENSG00000272356,
EXOC1L, RSPH4A, LOC100419506, ENSG00000272710, LOC124900430, ENSG00000260186, ITPR1-DT, GADD45A, MIR5689HG, ENSG00000279631, DAZL, SLIT3, SAXO2, DAP-DT, RAG2, OSCAR, PEX11A, TNS3, MIR1266, ENSG00000273472, ZNF230, RNU6-942P, ENSG00000272443, AC123912.4, CLDN6,
DNALI1, RARB, SLC7A8, ZNF658, CMARR, SPATA2, TTLL6, ENSG00000261071, SNTG2, ARL2, C1orf54, SYNM, ZNF236, CCNL1, KRTAP19-1, KLHDC8B, QTRT1, GAREM2, PLXNA3, ENSG00000264907, COP1, ABCB7, OTUD7A, LINC01215, AC021549.1,
MRPS9-AS2, AC061975.4, ERBIN, EXOSC9, ENSG00000251571, RN7SL681P, BAG1, MIR548F2, KIRREL1, ZNF143-AS1, NDC1, ENSG00000228506, PMS2P7, ENSG00000216687, GTF3C1, CES3, CORO2A, SWAP70, TRBV6-7, MARCO, MFAP4, ITGAE, ENSG00000279423, AL161640.1, ENSG00000258886,
CFAP44, RAMP3, RNVU1-26, RNA5SP284, NUDT9, PRR7, ENSG00000263311, AL133499.1, RNVU1-19, TMEM263-DT, GAPDHP74, PCBP1, CDCA7, TTLL1, ENSG00000230124, RETREG1, ENSG00000249795, MMP8, HNRNPUL2-BSCL2, Z99943.1, RNU6-863P, QPRT, RN7SL649P, HOOK1, RPS7P6,
SESN3, ENSG00000283393, NDUFS4, ZNF442, FZD8, USP42, FRMD3-AS1, AC234582.2, LRCOL1, ENSG00000243193, CDKN1B, ENSG00000279450, AC083836.1, FAM240C, ISG20, TMCO4, PNMA8A, KCNMB4, PDX1, MCOLN1, PAPOLG, ITGB8, HOXA1, SOX6, RPGR,
PKN2, ATAD3B, MAGI2-AS3, RNU6-353P, MIR200CHG, SMAD6, NXPH4, ARFGAP2, ENSG00000275310, RN7SL716P, RPS6KA2-IT1, ENSG00000227123, TAPT1, ANTXR2, SLC22A11, AC097724.1, RNU6-362P, AP000864.1, KRT17, MIR8075, ENSG00000254454, KHSRP, SNORA47, CCNB2, ZFPL1,
ENSG00000225027, COTL1, ENSG00000278144, NVL, TAP2, ENSG00000283619, SLC39A13-AS1, AL161421.1, ADAMTS10, ENSG00000228711, ZNF592, MED20, SYNGR1, ROR1-AS1, AC020659.2, ZNF431, ENSG00000279730, SLC2A13, MTCYBP28, BRAP, FAM222A, UBA7, ENSG00000260870, OR2S1P, RBM46,
RAD1, PRR35, NOTCH1, SLC2A4RG, ADAM22, ZDHHC18, NFAT5, POLR3K, CLEC7A, AL356017.1, ZCCHC18, RBM12, AC010883.1, EVI5, IMPDH2, PRSS55, RANGAP1, ZIC3, CYP2A7, DNAJA2, LRRC41, SH2B2, BLTP2, ABCF3, ENSG00000223539,
RPL31P36, HOXA2, RC3H2, CCDC92B, MAP3K7CL, PITPNM1, ENSG00000269303, AC130710.1, CNTNAP4, LOC100421646, RNF14P2, TUFMP1, ENSG00000280220, LOC105372435, SDHA, SPAG1, CASZ1, KIAA1755, ENSG00000249209, EXOG, DACT2, AC090948.1, LOC124904972, SNORA28, LINC01563,
POU3F2, AC087752.3, SLC35F1, AC023158.1, CPT1A, FOSL2-AS1, BRD1, LIG3, EIF2B1, EPB42, SARNP, PTGS1, APOBEC3F, CCDC122, ACVR2B, LRRC8D, LINC02386, ENSG00000279880, RN7SL756P, MIR4729, ZBTB11, ZDHHC6, SLC1A6, AC018638.6, ENSG00000279233,
LINC02706, FTO, ZNF528, PRR29, AACSP1, ATP2B2, ATF6-DT, LOC100533667, ENSG00000272931, PSMG4, ENSG00000279044, RNU6-1206P, ENSG00000235559, AC008543.5, ZNF662, GLO1, HECTD4, MYO18B, CCDC69, ENSG00000228322, ELOA, PLP2, FAHD1, ENSG00000244142, ENSG00000250100,
TBC1D8, CRACR2B, SEMA5B, S100A10, CIB2, RPL21P34, CCDC144NL, ETNPPL, FHIT, ZNF589, CHD6, C2orf92, NME2, AL157904.1, ENSG00000126861, CASP8, SNORD54, SCRN2, ADGRG4, AL356489.1, ENSG00000251583, DNPEP, ATP8B2, MIR8071-2, TTLL12,
PHKG1, EYA2, ENSG00000215572, PGM2L1, ZNF778-DT, TGFB1, U7, CDC14B, AC005082.1, ACADSB, ATOH8, MED30, FTH1P25, INTS15, ENSG00000227742, AL354707.1, GAS7, ENSG00000259356, SCGN, AC136698.1, DDX3X, H4C1, NBPF15, FBXO16, TTC8,
ARHGEF7-AS2, TLE1, ENSG00000238266, ENO1P1, NFAM1, ENSG00000260669, RPRD1B, PXDN, POU3F1, ENSG00000259827, AC002558.2, ERCC6L2, ANKRD13C, MEIS1, AP003119.3, PRPF31, H3P7, GGA1, DOK1, PPP2R2C, ENSG00000220483, ANKRD18B, SOD1P1, RN7SL820P, HTR4,
CCT2, CDKL5, PDE2A-AS1, TLR1, ENSG00000259059, ZNF512, AP001099.1, ASCL3, RAVER2, LINC03041, TPRKB, ENSG00000264834, RAB37, METTL5P1, RN7SKP195, FAM50A, ADCY2, HCFC2, ADGRA3P1, RNA5SP290, LAMTOR5-AS1, MTOR, AL592146.1, ENSG00000235316, KLF5,
MAPK1, TMEM151B, CTXN1, TMEM128, CFAP96, BCRP9, KRTAP29-1, PMM1, ENSG00000269580, AC242426.2, RPL35P5, RNPEPL1, HCAR2, ENSG00000214815, MIR34B, ACP3, IGHVII-30-21, INAVA, RNU6-1232P, HNF1A, FAM87A, DCBLD2, AC091212.1, RNA5SP335, ENSG00000236107,
ALOX5AP, AL583722.1, LIPT2-AS1, KCNK16, ACTR3B, AC035139.1, DEPDC1, TSPAN31, ENSG00000229590, FAM86KP, SPDL1, RSPO2, ENSG00000280229, ENSG00000171483, ZNF790, CFAP97D2, ROBO3, FOXN3, AL606970.2, PXMP2, MIR425, AC131934.1, ETFB, UGT1A11P, HSPA4,
AC243967.3, MTHFS, MTCO2P27, CTNS, RN7SKP241, PLBD2, AC003986.2, ENSG00000230731, PIGM, SCARNA17, SPATA41, PNMT, ENSG00000243721, RNU1-72P, TES, RALB, ZUP1, EPC2, C1QTNF2, CLEC1A, ENSG00000235901, LINC01885, ZNF697, ENSG00000280274, MYB,
LANCL1, ENSG00000281548, TMSB10, LINC01352, OR6K3, AC010223.1, ENSG00000168746, AC079322.1, SMG7, TNPO1, LINC00933, LOC100419624, CDK5, IFT74, WSB2, MYEOV, ENSG00000250522, RNU7-13P, ENSG00000276225, ARHGEF7, STRADB, ENSG00000228132, RFKP6, RPA1, SGSH,
ENSG00000213126, BEAN1-AS1, AC011389.2, AC011481.1, ABHD17A, AC080078.1, MN1, LOC100506235, ENSG00000279833, LOC100505774, AL122010.1, ARAP1-AS2, RLN2, C1orf210, RN7SL575P, NT5DC1, SEPTIN7P13, NAPB, ABHD12B, ADAT2, RERGL, ELOC, NTPCR, ENSG00000259280, ENSG00000232196,
KCNK18, SLC14A1, ENSG00000185041, LNCMB2, ENSG00000268486, TBC1D31, OGDHL, NDUFB9P1, ENSG00000224732, PROX1-AS1, AC013553.3, ENSG00000269848, ENSG00000227406, FOXN1, MRPS9, ENSG00000230212, ENSG00000227363, ENSG00000278893, ENSG00000258125, ENSG00000106540, ENSG00000227907, SIX3-AS1, VSTM2L, MVB12A, RNU7-81P,
AC078929.1, AC068418.1, CALHM6, AP000350.5, GLYATL1-AS1, LOC729654, LRBA, LINC01252, ANKRD22, H3P30, AL162595.2, EDC3, HOXA10-AS, NAT9, RNU6-798P, ENSG00000248459, ACTN1-DT, C1QTNF6, AP000763.4, ASH2L, RD3, MCAT, HPCA, FOXF1, RNF149,
XRN1, MIR4772, KCNK15, ANKRD1, ENSG00000258445, MYL6B, TOLLIP-DT, ENSG00000278905, ENSG00000254308, NEK4P2, CA8, MMACHC, ENSG00000258998, AC087280.2, AC022098.2, ENSG00000229241, MIR7158, RNU6ATAC41P, UBBP4, MYH11, ANGPTL4, ENSG00000230828, MMEL1, RNF170, FER1L6-AS1,
KRT18P35, ENSG00000232654, YOD1, SYNDIG1L, BMP2, UGT3A2, URI1, ENSG00000240036, HYAL2, ENSG00000258411, AMZ1, GPRC5C, TRUB1, ENSG00000241143, ENSG00000239881, TMEM174, AQP7, LEO1, ATG4A, PKMP3, CES5A, ZDHHC1, AC005746.3, AC011462.4, DPM2,
IGKV2D-40, CTHRC1, ENSG00000215409, ZNF397, SETD9, ENSG00000250331, CDK15, LOC124902826, CCDC17, BOLA2P3, FCF1, IGLV4-69, RNU2-65P, ENSG00000230965, RNU2-49P, RAB4A-AS1, CIBAR1-DT, ADAMTS6, EDN2, ENSG00000254262, RN7SL434P, AC009320.1, TRIM66, ADAMTS20, KCNC1,
CADM4, LINC02199, ENSG00000226046, AC034102.7, ENSG00000217862, PDIA5, SRPK1, ENSG00000279024, GIRGL, ENSG00000260275, LINC00880, ENSG00000258955, ENSG00000280022, ENSG00000271474, AL359532.1, PCBP2P3, AC124944.1, RBPMS2, ENSG00000235522, GRIP2, HSPE1, ENSG00000225407, POM121L2, BIRC6-AS2, ENSG00000250385,
AC016396.1, LSM1, AC021594.2, LOC124901505, FKBP1B, ENSG00000264174, ACTN4, ENSG00000233778, ZNF25, FOLR3, AC009097.4, MIR136, H2BP3, GTF2IP12, LINC00305, POSTN, CCDC80, NCOA2, ENSG00000255267, NGFR-AS1, SLC32A1, ENSG00000224669, AC087463.4, COMMD2, FAM149B1P1,
TSPAN6, KNOP1, VOPP1, NPTX2, ENSG00000279220, FBXL2, LOC105374796, CDH20, COG6, MAPK8IP3, PPP1R14B-AS1, BBIP1, ARMCX5-GPRASP2, PGAP2, B3GNT2, CDR2L, AC125494.1, ARHGEF2-AS2, ENSG00000261864, GATA2, ZNF852, PALM2, ENSG00000254562, LINC01399, RNPC3-DT,
WWP2, TNNI3, GNL3LP1, LINC00445, AC051649.1, LENG8-AS1, EIF2B2, AP2B1, RN7SL290P, ICAM5, SCRN1, SLC1A3, TERC, RTP5, CD27-AS1, ENSG00000259522, IL36RN, RNU6-1034P, SLC20A2, ENSG00000273537, PAG1, ENSG00000198106, ENSG00000214796, RN7SL305P, PPA2,
MXD1, LOC105372126, AC022007.1, FGFR3P6, STEAP4, CETP, CAB39L, UBE2B, LOC647132, ENSG00000255326, GSC, LITAF, ENSG00000279808, ZDHHC20, ENSG00000248926, ENSG00000229758, WDR70P1, PACRG-AS3, NUDT21, WTAPP1, ENSG00000254554, TNFRSF4, LINC02381, FAM81A, TMEM183BP,
COPZ1, AL132857.1, ENSG00000270822, HHIPL1, CSAG4, C10orf53, ENSG00000215909, ENSG00000279858, AC004817.2, LINC00471, ENSG00000256237, POU6F1, ENSG00000274245, PHF7, GDPGP1, MRPS28, AC008753.2, LOC101929227, MIR4695, ENSG00000279884, ENSG00000181222, ENSG00000272410, VPS13D, SIMC1, ATN1,
NDUFA6, GALNT13, HNRNPLL, AC245427.1, ACACB, ENSG00000228098, SNORD15A, PKD2L1, MFAP3, ENSG00000188850, FOXA3, ENSG00000279539, RFX5-AS1, FLNB-AS1, RNVU1-31, PPIP5K2, VPS51P4, AL049870.3, ENSG00000272693, ZNF385D, TCEANC, AP000233.1, FXYD2, ENSG00000226944, DNAH6,
SELPLG, R3HCC1, ENSG00000227543, LINC01103, LIN9, GPR22, ENSG00000253698, PEX7, CDC37L1-DT, RPL31P17, KCTD18, KIF18B, AL022315.1, CBLC, LINC03040, FAM171A2, ENSG00000267146, MIR3617, ZNF324B, ZNF395, ENSG00000272081, TCF3, TRIP4, ZBTB4, AC074032.1,
TNFAIP1, AC137894.1, MIR548H3, ENSG00000233529, DDX42, LINC00301, RAB3IP-DT, ENSG00000273297, AC008083.3, AC027451.1, LOC101927687, ZNF518B, COL5A1, PPP1R21, MIR4787, ENSG00000234041, FGF12-AS2, RPS28P2, ENSG00000256591, RALYL, TTC23-AS1, OR4G3P, HMOX1, AC005100.1, FAF1,
FGF10-AS1, FRZB, ENSG00000223436, MIR6737, AC087392.3, ABI3BP, ENSG00000230061, KBTBD13, AC008738.6, AC087257.1, ENSG00000270666, AL022157.1, ENSG00000259370, ENSG00000273432, AC118754.2, LZIC, TBR1, ENSG00000250129, HUWE1, PPP1R3C, ENSG00000267691, SP7, ENSG00000279811, ACTA1, DNAH3,
AC010997.3, ZRANB2-DT, ENSG00000283142, LINC01231, RNU6-640P, GRIA1, RNU7-127P, ENSG00000259700, SLC25A17, ENSG00000253133, GPRC5B, PTGES2, RRN3P1, TBCCD1, ENSG00000279103, ENSG00000251378, SPAST, AC007570.1, RN7SL480P, PEPD, EAPP, BMAL2, CSF3R, RPL34P29, CAPZA1,
RPRD2, ENSG00000255369, CHCHD2P5, LOC105372253, DNMT3B, AL034374.1, ITGB4, CUL3, DRAXIN, FAM27C, HS3ST2, FAM135A, AKIRIN1P1, CDH12, SPOPL, DBN1, ENSG00000283294, PAX2, ANTKMT, LINC01777, ZNF250, GUSBP11, OR7E14P, NUDCD1, NOAZFP,
SLC27A3, PABPC1L, CGAS, UBXN4, AL133297.1, GTF2H5, ENSG00000283155, ENSG00000229754, SNX13, MED15P9, AC007375.3, RPS3AP22, ADRA2B, SFN, ENSG00000266184, MAPKBP1, DHRS4-AS1, ENSG00000241438, ENSG00000234789, ZNF839, AC010542.5, ENSG00000205879, AP000424.2, CCNI2, ENSG00000214297,
NPM1P39, ENSG00000258463, SCARF2, LINC03007, ZNF235, LINC02552, ENSG00000263934, RNA5SP89, IL2RB, LINC00602, OPALIN, RNU6-1209P, GPT2, LINC02720, GLUD1, KRTAP9-2, INKA1, CCS, LOC124906712, PRDX4, ENSG00000249786, ENSG00000270252, H2AZ1, PCDH9, ENSG00000256450,
MIR585, ZNF316, NAPA, LINC03062, POLK, ACOT8, MIR370, NSUN6, ENSG00000224155, ENSG00000270680, HSD17B7P2, LOC124900380, ENSG00000283197, AC040169.3, ENSG00000283251, ENSG00000219222, TAGLN3, CXCL3, PHF14, LIG1, RNY1P9, TFAP2B, TBC1D24, RNU6-1284P, AC097639.1,
MIR3909, ENSG00000230409, MGAM, MIR7-2, DNAJA4-DT, SLC2A10, INSL6, CBLN1, AC015802.1, NHERF1, RNVU1-28, DLGAP1, MGAT2, RPSAP25, ENSG00000271784, TACR1-AS1, RNU6-638P, GFI1, ENSG00000258704, STAG1, SNX16, PPARGC1B, GLIPR2, POU2F3, CLPSL1,
LOC100421173, RETSAT, AC087481.3, AC087623.3, SNX21, ENSG00000270927, SV2A, ENSG00000279522, SLC34A1, ENSG00000212541, ITIH4-AS1, ENSG00000283117, MIA3, TNFSF18, ATP23, SSTR2, DAB1, ENSG00000249149, CETN3, AL117332.1, SLC22A17, DNAAF10, AC007491.1, LINC01348, TPSG1,
KAT6A, AC015712.4, S100A8, SPI1, TM4SF19, SCAI, LINC01963, KCNQ3, ENSG00000215158, SLBP, RNF216P1, EHD3, CMC4, LOC105375341, DDX3P2, SFXN4, LINC01210, OSCP1, AIPL1, HTRA1, LINC02872, IRS2, GCN1, SGMS1, ENSG00000226477,
ENSG00000229593, MCOLN2, NKAIN1, LXN, BCORL1, CALM2, KANK3, DUOX1, PLXNB1, AC017104.3, VPS51P10, APTR, ENSG00000259641, ENSG00000226967, AC068790.6, AC007780.1, ENSG00000229023, ENSG00000279363, ENSG00000250448, LINC01635, WDR70, ENSG00000269014, AC117500.3, ZNF112, NFATC3,
RNF185, TRBV28, LOC105371574, ENSG00000197670, LOC124900320, PRTFDC1, TXNDC5, ZNF180, ENSG00000267355, LINC02035, TRIP10, PFDN6, OR7E158P, TLX2, TRIM59, VCAN, RUMY4, NBPF19, FTLP18, CHLSN, GASK1B-AS1, KRTAP13-5P, FUT4, MIR496, COL12A1,
SLC24A1, ENSG00000257802, PWWP3A, ENSG00000213133, ZNF496, AL359921.2, ENSG00000256943, RNU6-1111P, ANKRD55-AS1, RPS2P49, ARHGAP17, THSD7B, DDX41, SLC30A6, CDH8, RBM22, MTA3, PAX8-AS1, NACA4P, TBC1D1, LOC124906209, ENSG00000234721, SOCS5P2, LINC01432, GPR135,
NAT10, GALNT11, ZNF511, ENSG00000279487, L3HYPDH, DNM1L, ENSG00000261420, PCNX2, ENSG00000226860, KCTD1, RSBN1L, SCGB2A2, AC026785.3, OSMR, RPL35AP30, ENSG00000224963, KIF11, LZTR1, LINC00641, NMUR2, ENSG00000251215, RHOU, ENSG00000232089, DPY19L4, BOLA2P2,
CHCHD5, ZMYND8, VIM-AS1, PRKAR2A-AS1, ASAP3, ENSG00000256073, SMYD1, TRMT112, BRWD3, ENSG00000256077, ZC3H8, ZNF446, LINC00160, AC008764.6, PSG6, ENSG00000259421, NDUFA9P1, ENSG00000185168, IP6K2, LEFTY2, SMUG1, ENSG00000260944, CDK10, RNFT1, PTDSS2,
FAM170B, CYB5B, SFMBT2, ENSG00000258503, NEK2-DT, SMYD2, PIWIL3, LPAR6, PAX6, C17orf75, HIF1A-AS3, COX6B1, MSANTD3-TMEFF1, ENSG00000238250, ENSG00000188365, CCDC33, AL049780.2, ENSG00000279491, ITGB2, CRTAC1, MIR602, ENSG00000283245, ENSG00000223896, EIF4EBP2, IL18R1,
CGNL1, ZC4H2, ENSG00000226853, PIERCE2, IFNAR2, ENSG00000253978, AC022784.6, ENSG00000232675, CMTM7, MAST1, MIR4289, DTYMK, PSMB6, SUN1, ZNF750, LOC442427, ENSG00000238275, STING1, ENSG00000255270, AL109954.1, ZNF460-AS1, KCNN1, PRKCB, AP003774.1, ELANE,
CXCR4, RAB7B, ACSS3, AP3M1, AC079414.1, ENSG00000279711, ELAC2, SOHLH2, KATNAL2, LOXL3, IGHV1-24, ENSG00000204709, ENSG00000265257, AL590705.1, REN, ACSBG1, RNPC3, TNFRSF1A, ZFAND2A-DT, NGLY1, SFXN5, AC068205.2, LAMC2, AL513314.2, LINC02991,
KIRREL3, LINC02730, ENSG00000254593, PICSAR, ENSG00000249774, UBR4, TP53TG5, EEF1B2P8, PRRX2, KPNA7, SIN3B, ENSG00000188399, VAMP4, LOC389602, LINC01016, ACP4, AVEN, LINC01298, TRPT1, MIR210, MIR941-3, DDR1, PFAS, PGAM1, ARHGEF38,
KLK8, BOK, NOP35P1, LINC03103, ENSG00000249069, RP9, RPL35P10, BEND7, STRIP2, AF131215.4, RNU6-1017P, PCBD2, DDX31, ENSG00000231976, AC005785.1, TTC21A, SLC22A2, LOC105377603, ABRACL, MYH3, ENSG00000232117, TUBAP11, PARG, SACM1L, DDO,
LOC105379109, OTOS, ENSG00000225122, RRAS2, ENSG00000272524, CLN8, AL591623.1, ENSG00000280225, SMARCD3, SORT1, ENSG00000283635, RASGRF1, GOT1-DT, TRGV4, ST3GAL4, AC098850.2, MIR3619, RBL2, ENSG00000225402, LGALS8-AS1, TERT, LRP4, OCM2, ENSG00000212769, DNAJC25,
AC027088.2, AC133634.1, LINC03009, CST5, SLCO3A1, RPS27P5, KRT36, HTR1F, HECW2, BEST1, IDH1, CHD2, TGFBR1, IRF5, SCN4B, HLTF-AS1, MIR3681HG, PRIMA1, FGD2, ENSG00000277435, LRP1-AS, H3-3A, FBXL17, LRBA-AS1, ENSG00000259475,
C5AR1, ENSG00000278234, BRAT1, AL355102.3, TGOLN2, RNU2-29P, MAP4K5, TCEAL8, HSCB, ENSG00000282988, CFAP54, LSG1, LINC00589, RNA5SP396, CSNK1E, ENSG00000226783, AC055811.3, LATS2, MIR6828, TNKS2, KAZALD1-DT, LMO3, AL161938.1, KMO, KPNA3,
SSUH2, AC091564.6, CDC42EP1, PMEL, RBM22P13, IDH2, LARP4B, GGPS1, SOHLH1, NIPSNAP3A, AGGF1, MTATP8P1, RPL36P6, PRPF38B, ABL2, POMGNT1, RN7SL340P, MIR4268, POLH, SELENOOLP, XPO4, PNMA6E, G6PD, ENSG00000227352, ZNF529,
DPP6, MTND2P28, AC011005.4, AL162726.1, PTCH2, BHLHE40, ADGRL1, ENSG00000234509, TINF2, LINGO1-AS3, UQCRB-AS1, PIR, ENSG00000270332, AC073912.2, AC084871.1, PEX14, ACVR2B-AS1, ENSG00000258539, MIR2116, ENSG00000235045, MAP3K14, GRAMD2B, USPL1, ENSG00000217718, NCOR1P2,
ENSG00000259217, PFN1, NECTIN2, UCP1, CEBPD, TOB2, DKFZP434A062, HLA-E, LOC100533631, LINC03015, GAS1, RNASEH1P2, ENSG00000279901, FAM86GP, AL139412.1, ENSG00000251537, LINC03008, MAP3K4, AP001972.2, ENSG00000228144, VPS26C, RAB40B, AL132712.1, IL9, RING1,
ENSG00000279753, SYT14, UBQLN4, MIR6753, RNU6-287P, TIPARP, LINC01905, LINC01396, DRC10, TXN2, AC139530.1, ENSG00000280059, DUSP29, IL32, ENSG00000228184, LOC105373974, MIR1256, PFN4, ENSG00000268797, LOC124905258, ENSG00000226005, ENSG00000215452, RBM4B, CAPNS1, RAD23A,
OR4X2, TUBA1C, KLHL5, RCC2, LOC105373418, H3P32, MEGF10, ENSG00000261199, LOC100131041, SPECC1-DT, PC, AC008897.2, HTT-AS, AC037487.1, KCNA2, TRD-AS1, TUBB, FCRL6, LGR5, PGAP3, ENSG00000262633, ZNF880, CDC7, ENSG00000274800, AHI1-DT,
DEGS2, ERO1A, ENSG00000272933, LOC124902860, RNU7-96P, RMI1, RPL7P49, AL137246.1, ENSG00000258038, TENT5A, ENSG00000226028, LASP1NB, STK11IP, PIP, AL031665.2, RPL21P96, ENSG00000179362, MTDHP1, RNU6-2, LOC729998, CTNND2, LOC124904546, PRR12, RNU1-129P, TANK,
MTA2, MLYCD, KRTAP20-2, FDX2, CRAT, PMVK, ENSG00000255280, TLE1-DT, ENSG00000241114, MIR3684, UNC45B, CHCHD2P11, ENSG00000259020, COBL, RPLP1, RN7SL685P, ENSG00000224157, EXOC6, ENSG00000271849, CSK, GPR157, ZNF681, ENSG00000224207, C17orf113, LOC100129456

Factor: MYCN (MYCN proto-oncogene, bHLH transcription factor)
